# mitochondrial leucyl-tRNA aminoacylation

Organism: Danio rerio
Source: Gene Ontology annotations
Aspect: biological process
Evidence codes: IMP mutant phenotype

The process of coupling leucine to leucyl-tRNA in a mitochondrion, catalyzed by leucyl-tRNA synthetase. In tRNA aminoacylation, the amino acid is first activated by linkage to AMP and then transferred to either the 2'- or the 3'-hydroxyl group of the 3'-adenosine residue of the tRNA.

Genes annotated directly (1):
- gtpbp3 (GTP binding protein 3, mitochondrial): acts upstream of or within, IMP PMID:30916346

Identifier: GO:0070153
Parent terms: is a leucyl-tRNA aminoacylation; is a tRNA aminoacylation for mitochondrial protein translation
